# Refractory anaemia with excess blasts

Organism: Homo sapiens
Source: Enrichr library DisGeNET
Set type: genes associated with a disease
Resource: https://www.disgenet.org

Genes (32):
- ACHE (acetylcholinesterase (Yt blood group))
- AKAP12 (A-kinase anchoring protein 12)
- ASXL1 (ASXL transcriptional regulator 1)
- BCHE (butyrylcholinesterase)
- BCL2 (BCL2 apoptosis regulator)
- CBL (Cbl proto-oncogene)
- CCR7 (C-C motif chemokine receptor 7)
- CD34 (CD34 molecule)
- CDKN2B (cyclin dependent kinase inhibitor 2B)
- CHEK1 (checkpoint kinase 1)
- CSF3 (colony stimulating factor 3)
- DLK1 (delta like non-canonical Notch ligand 1)
- EPO (erythropoietin)
- FANCB (FA complementation group B)
- ILDR1 (immunoglobulin like domain containing receptor 1)
- ITGA2B (integrin subunit alpha 2b)
- KMT2A (lysine methyltransferase 2A)
- LOC102724594 (U2 small nuclear RNA auxiliary factor 1 like 5)
- MECOM (MDS1 and EVI1 complex locus)
- MOGS (mannosyl-oligosaccharide glucosidase)
- NCAM1 (neural cell adhesion molecule 1)
- NSD1 (nuclear receptor binding SET domain protein 1)
- PAFAH1B1 (platelet activating factor acetylhydrolase 1b regulatory subunit 1)
- RUNX1 (RUNX family transcription factor 1)
- SF3B1 (splicing factor 3b subunit 1)
- SPN (sialophorin)
- SRSF2 (serine and arginine rich splicing factor 2)
- TET2 (tet methylcytosine dioxygenase 2)
- THPO (thrombopoietin)
- U2AF1 (U2 small nuclear RNA auxiliary factor 1)
- VIM2P (vimentin 2, pseudogene)
- YWHAE (tyrosine 3-monooxygenase/tryptophan 5-monooxygenase activation protein epsilon)
